Organism: Mus musculus
Source: Gene Ontology annotations
Aspect: biological process
Evidence codes: IBA biological aspect of ancestor

Genes annotated directly (1):
- Rad51c (RAD51 paralog C): involved in, IBA

Further genes annotated to more specific terms (1):
- Mcmdc2 (minichromosome maintenance domain containing 2)

GO term: meiotic DNA recombinase assembly
During meiosis, the aggregation, arrangement and bonding together of strand exchange proteins (recombinases) to form higher order oligomers on single-stranded DNA.
Identifier: GO:0000707
Parent terms: is a DNA recombinase assembly; is a meiosis I cell cycle process
Child terms with annotated genes: meiotic recombination nodule assembly (1)
